# Opcs, Striatal

Organism: Mus musculus
Source: singleCellBase
Tissue: Striatal

Markers, PMID 32681824 (1):
NG2

Papers: Cell Type-Specific Transcriptomics Reveals that Mutant Huntingtin Leads to Mitochondrial RNA Release and Neuronal Innate Immune Activation
